GO term: amylin receptor signaling pathway
Species: Rattus norvegicus
Database: Gene Ontology annotations
Description: A G protein-coupled receptor signaling pathway initiated by amylin binding to its receptor on the surface of a target cell, and ending with the regulation of a downstream cellular process.
Identifier: GO:0097647
Synonyms: amilyn receptor signalling pathway
Parent terms: is a calcitonin family receptor signaling pathway
Child terms with annotated genes: amylin receptor 1 signaling pathway (4); amylin receptor 2 signaling pathway (4); amylin receptor 3 signaling pathway (3)
Aspect: biological process
Evidence codes: IDA direct assay; IEA electronic annotation; IGI genetic interaction; ISO sequence orthology

Genes annotated directly (4):
- Calcr (calcitonin receptor): involved in, ISO
- Iapp (islet amyloid polypeptide): involved in, IGI with ComplexPortal:CPX-2173 PMID:22500019; IDA PMID:35324283; IEA; ISO
- Ramp1 (receptor activity modifying protein 1): involved in, ISO
- Ramp3 (receptor activity modifying protein 3): involved in, ISO

Further genes annotated to more specific terms (2):
Calca, Ramp2
